NRXN1-related severe neurodevelopmental disorder-motor stereotypies-chronic constipation-sleep-wake cycle disturbance
Homo sapiens, Orphanet rare diseases and associated genes

A rare, genetic, neurodevelopmental disorder characterized by global developmental delay, severe intellectual disability and absence of expressive language. Muscular hypotonia, seizures, autistic behavior and stereotypic movements are common.

Identifier: ORPHA:600663
Parent terms: is a Rare pervasive developmental disorder; is a Rare syndromic intellectual disability without multiple congenital anomalies/dysmorphic syndrome; is a Rare sleep disorder

Associated genes (1):
- NRXN1 (neurexin 1): disease-causing germline mutation(s), PMID:25408897
